Organism: Homo sapiens
Source: Harmonizome dataset GO Biological Process Annotations 2015
Set type: biological process

Genes (28):
- INS (insulin)
- ADRA1A (adrenoceptor alpha 1A)
- F2R (coagulation factor II thrombin receptor)
- IL2 (interleukin 2)
- SPX (spexin hormone)
- ATP1A1 (ATPase Na+/K+ transporting subunit alpha 1)
- SRI (sorcin)
- BMPR2 (bone morphogenetic protein receptor type 2)
- ATP2A2 (ATPase sarcoplasmic/endoplasmic reticulum Ca2+ transporting 2)
- FKBP1B (FKBP prolyl isomerase 1B)
- ATP1A2 (ATPase Na+/K+ transporting subunit alpha 2)
- UTS2 (urotensin 2)
- PDE5A (phosphodiesterase 5A)
- TAC1 (tachykinin precursor 1)
- ADM (adrenomedullin)
- SPTBN4 (spectrin beta, non-erythrocytic 4)
- PIK3CG (phosphatidylinositol-4,5-bisphosphate 3-kinase catalytic subunit gamma)
- HMGCR (3-hydroxy-3-methylglutaryl-CoA reductase)
- NPFF (neuropeptide FF-amide peptide precursor)
- CRP (C-reactive protein)
- JAK2 (Janus kinase 2)
- PDE4D (phosphodiesterase 4D)
- AGTR2 (angiotensin II receptor type 2)
- ADORA1 (adenosine A1 receptor)
- GRK2 (G protein-coupled receptor kinase 2)
- ADRA1D (adrenoceptor alpha 1D)
- PLN (phospholamban)
- LEP (leptin)

Gene list: negative regulation of blood circulation
Any process that stops, prevents or reduces the frequency, rate or extent of blood circulation. (Gene Ontology, GO_1903523)
Link: http://amigo.geneontology.org/amigo/term/GO:1903523
